# Activation of PKC Through G Protein-Coupled Receptor

Organism: Rattus norvegicus
Source: SMPDB, Enrichment Map gene sets
Note: members projected from human orthologs

Genes (4):
Gnaq Itpr1 Plcb1 Prkca

Identifier: SMP0108012
